# osteogenesis imperfecta type 17

Organism: Xenopus tropicalis
Source: Alliance of Genome Resources disease annotations
Evidence codes: IEA electronic annotation

An osteogenesis imperfecta that has material basis in mutation in the SPARC gene on chromosome 5q33.

Associated genes (1):
- sparc (secreted protein, acidic, cysteine-rich (osteonectin)): implicated via orthology, IEA based on SPARC (Hsa)

Identifier: DOID:0110338
Synonyms: OI17; osteogenesis imperfecta type XVII; SPARC-related condition
Parent terms: is a autosomal recessive disease; is a osteogenesis imperfecta
